Organism: Homo sapiens
Source: Harmonizome
curated annotations of genes with biological processes

## regulation of glutathione peroxidase activity
Any process that modulates the frequency, rate or extent of glutathione peroxidase activity. (Gene Ontology, GO_1903282)
Genes: SNCA

## mitotic spindle disassembly
Genes: SPAST, AFG2B, VCP

## phosphatidylglycerol biosynthetic process
The chemical reactions and pathways resulting in the formation of phosphatidylglycerols, any of a class of phospholipids in which the phosphatidyl group is esterified to the hydroxyl group of glycerol. (Gene Ontology, GO_0006655)
Genes: CDS2, CRLS1, GPAM, PTPMT1, TAMM41, TPGS1

## septum transversum development
Genes: TGFBR1

## chemorepulsion of dopaminergic neuron axon
Genes: RYK, WNT5A

## positive regulation of odontoblast differentiation
Genes: BMP2, BMP4, IPO7, LEF1, RPTOR, SERPINE1

## regulation of myoblast proliferation
Any process that modulates the frequency, rate or extent of myoblast proliferation. (Gene Ontology, GO_2000291)
Genes: KLHL41, MEGF10, MSTN, SOX15, ZNF609

## negative regulation of cGMP-mediated signaling
Any process that decreases the rate, frequency or extent of cGMP-mediated signaling. cGMP-mediated signaling is a series of molecular signals in which a cell uses cyclic GMP to convert an extracellular signal into a response. (Gene Ontology, GO_0010754)
Genes: NHERF4, PDE10A, PDE11A, PDE2A, THBS1

## negative regulation of macrophage differentiation
Any process that stops, prevents, or reduces the frequency, rate or extent of macrophage differentiation. (Gene Ontology, GO_0045650)
Genes: ADIPOQ, C1QC, INHA, INHBA, PTPN2, QKI

## negative regulation of lymphocyte mediated immunity
Any process that stops, prevents, or reduces the frequency, rate, or extent of lymphocyte mediated immunity. (Gene Ontology, GO_0002707)
Genes: CD80

## vagina development
The reproductive developmental process whose specific outcome is the progression of the vagina over time, from its formation to the mature structure. (Gene Ontology, GO_0060068)
Genes: LHX1, LRP2, RBP4

## positive regulation of synaptic vesicle endocytosis
Any process that activates or increases the frequency, rate or extent of synaptic vesicle endocytosis. (Gene Ontology, GO_1900244)
Genes: ABCA13, NLGN1, TOR1A

## intermediate filament polymerization
Genes: KRT5

## positive regulation of neuromuscular synaptic transmission
Any process that activates or increases the frequency, rate or extent of neuromuscular synaptic transmission. (Gene Ontology, GO_1900075)
Genes: NLGN1, NRXN1, RAPSN

## putrescine acetylation
The modification of putrescine by addition of acetyl groups. (Gene Ontology, GO_0032920)
Genes: SAT2

## nucleoside triphosphate biosynthetic process
The chemical reactions and pathways resulting in the formation of a nucleoside triphosphate, a compound consisting of a nucleobase linked to a deoxyribose or ribose sugar esterified with triphosphate on the sugar. (Gene Ontology, GO_0009142)
Genes: AK3, AK4, NME2, NME3

## L-proline biosynthetic process
The chemical reactions and pathways resulting in the formation of L-proline, an L-enantiomer of a chiral, cyclic, nonessential alpha-amino acid found in peptide linkage in proteins. (Gene Ontology, GO_0055129)
Genes: NOXRED1, PYCR1, PYCR2, PYCR3

## L-arginine biosynthetic process
Genes: ASL, ASS1, NAGS

## large intestinal transit
Genes: HTR4

## neuroblast division in subventricular zone
The division of neuroblasts in the subventricular zone of the forebrain. The interneuron precursors that these cells give rise to include adult olfactory bulb interneurons and migrate tangentially. (Gene Ontology, GO_0021849)
Genes: AKNA, NUMB, NUMBL

## positive regulation of hypersensitivity
Any process that activates or increases the frequency, rate, or extent of hypersensitivity. (Gene Ontology, GO_0002885)
Genes: CCR7, ZP3

## detection of diacyl bacterial lipopeptide
The series of events in which a diacylated bacterial lipopeptide stimulus is received by a cell and converted into a molecular signal. Diacylated bacterial lipoproteins are lipopeptides of bacterial origin containing a nonprotein moiety consisting of two acyl groups. (Gene Ontology, GO_0042496)
Genes: TLR2, TLR6

## positive regulation of amine metabolic process
Genes: PAOX

## regulation of strand invasion
Genes: WRN

## enteric smooth muscle cell differentiation
The process in which a relatively unspecialized cell acquires specialized features of a smooth muscle cell of the intestine. (Gene Ontology, GO_0035645)
Genes: EDNRB

## cellular response to dsDNA
Genes: EPG5, RIOK3

## regulation of hyaluranon cable assembly
Any process that modulates the frequency, rate or extent of hyaluranon cable assembly. (Gene Ontology, GO_1900104)
Genes: BMP7, HAS3, SPAM1

## protein-heme linkage
Genes: HCCS

## response to arachidonate
Genes: KCNK10, KCNK2, KCNK4, PPP5C

## pentose metabolic process
The chemical reactions and pathways involving a pentose, any monosaccharide with a chain of five carbon atoms in the molecule. (Gene Ontology, GO_0019321)
Genes: DCXR, FGGY, RPIA, UBL4A, XYLB


Collection: GO Biological Process Annotations 2025
